Organism: Homo sapiens
Source: ChEA3 tissue library, brain
Content: genes co-expressed with the factor in samples of this tissue

Co-expressed genes (300):
RP11-621K7.1, RPS21, RPL13, RPS10, ZNF90, RP11-36C20.1, AC006386.1, AC012005.1, RPL36, FAM110A, RP11-314A20.1, LRRC75A, RPL24, CTB-63M22.1, RPS12P5, RP11-452G18.2, RPS28, RPL11, RPS7, RPS26, RP11-691N7.6, RPS17, RPL12, RPL38, RPS12,
GATC, HINT1, RPLP0P2, NACA, RPS20, RPL10A, RPL32, RPLP2, BTF3, RPS2, RPS19, RPS13, RPL35A, SERF2, CTD-2248H3.1, RPS29, RPL14, TMA7, RPL22, AC018738.2, RPS16, NACA4P, RPS6, EIF5AL1, RPS23,
TSPY12P, RP11-160K17.1, AC007967.4, TRAJ59, IGHJ2P, IGKV2-18, IGHV1-68, IGHVIII-67-3, IGHVII-65-1, RP11-32B5.4, RPL7AP13, AC006445.1, LCE3B, RP11-373F14.2, PHKG1P4, AC092601.1, ELOCP35, IGHD3OR15-3A, IGHD3OR15-3B, RP11-27G13.5, RP11-56L13.6, CTD-3216D2.4, LL22NC03-102D1.16, TSPY18P, TSPY19P,
REXO1L9P, CH17-60O17.4, BRK1P2, DUX4L1, DUX4L2, DUX4L3, DUX4L5, DUX4L6, RFPL4AP7, IGKV2-4, AC009121.1, RP11-395E19.5, CH17-184J24.3, CH17-184J24.4, CH17-220P3.1, CH17-220P3.2, CH17-220P3.3, PRR20FP, TSPY16P, RP11-303G3.10, ELOCP12, ELOCP6, IGHD2OR15-2A, IGHD2OR15-2B, IGLV3-30,
GU182353.5, GU182355.5, KRT18P53, IGHJ1P, AC005042.1, AC006499.9, AC008622.1, AC010518.2, AC011380.1, AC012363.1, AC016734.1, AC022210.1, AC026449.1, AC055866.1, AC063956.1, AC063956.2, AC069499.1, AC073130.2, AC098784.1, AC104581.1, AC105009.1, AL135842.1, AL138751.1, AL158839.1, AL162426.1,
AL356135.1, AP001888.1, CH17-184J24.5, CR759815.1, CR847794.1, CT476828.15, CT476828.7, CT476828.8, GU182339.12, GU182339.6, GU182343.5, GU182347.12, GU182352.6, GU182354.3, GU182354.5, GU182358.3, IGHD1-1, IGHD1-14, IGHD1-20, IGHD1-26, IGHD1-7, IGHD1OR15-1A, IGHD1OR15-1B, IGHD2-15, IGHD2-2,
IGHD2-21, IGHD2-8, IGHD3-16, IGHD3-22, IGHD3-3, IGHD3-9, IGHD4-11, IGHD4-17, IGHD4-23, IGHD4-4, IGHD4OR15-4A, IGHD4OR15-4B, IGHD5-12, IGHD5-18, IGHD5-24, IGHD5-5, IGHD5OR15-5A, IGHD5OR15-5B, IGHD6-13, IGHD6-19, IGHD6-25, IGHD6-6, IGHD7-27, IGHVIII-22-2, MICG,
NMTRS-TGA3-1, RP1-66C13.2, RP11-145M9.2, RP11-157B13.10, RP11-324E6.8, RP11-467N20.8, RP4-655C5.7, RP6-166C19.18, RP6-166C19.23, TEX28P1, TEX28P2, TRBD1, TRDD1, TRDD2, TRDD3, USP9YP24, VN1R105P, WI2-1043J20.1, XXBAC-BCX105G6.11, ZNF736P12Y, TSPY21P, RP11-1437A8.2, RP11-434J24.3, RP11-564H18.1, RPL37P21,
GU182360.3, HSFY7P, HSFY8P, RP11-467N20.11, IGHVII-67-1, TRBJ1-4, RP11-586K12.7, AC010518.3, RP5-1021I20.7, AL049872.1, AC018902.1, RP11-468N14.3, AC007322.5, RP11-539E17.3, IGHV1-14, MTND1P1, RP11-453N3.7, RP11-651H2.1, RP11-163I18.2, IGLV3-17, IGKV2-36, AC010655.1, TRBJ2-1, RP11-417P24.1, RP11-552E4.4,
CDY2B, IGLJ4, IGKV1OR2-11, IGKV1OR2-9, HPRT1P3, AC007967.2, RPL35AP12, USP9YP33, ZYXP1, MTND3P24, IGHV3-65, RP11-147B8.3, KRTAP9-11P, MTND2P3, IGHVII-53-1, RP11-790L1.3, IGHV3-54, TSPY25P, IGHVIII-26-1, IGKV7-3, RP11-677O4.5, IGKV2D-36, RP11-373F14.1, RCC2P2, RP11-429G17.2,
AC078974.2, RP1-249C1.1, RP13-77O11.8, SSX15P, RP6-166C19.17, RP6-166C19.20, RP5-1004I9.2, RP11-443C10.3, H2ACP1, RP11-485B17.3, CST2P1, RP11-510N19.3, RP1-43O17.2, RP11-413N13.1, TSPY22P, AC015818.6, RP5-1193P9.2, ZNF736P4Y, RAB9AP4, LARP1BP3, RP1-81D8.6, PLCE1P1, RP11-736K12.1, RP11-31A23.1, KRTAP9-10P,
AC003958.6, RP11-448N11.3, ELOCP15, ELOCP8, RP11-100N3.2, IGHV1-12, RP11-5P18.11, IGKV3-31, RP11-378N18.1, DASS-397D15.5, RP11-432M8.4, RP11-726G23.6, SPRR2C, IGKV3D-31, RP11-468N14.8, IGHV1OR16-2, CT47A6, IGHV3-50, RP3-380C13.2, RP5-1014O16.9, RP11-390C19.1, CTD-2526L21.2, CTD-2054H24.1, HSFY6P, RP11-275O4.4

Transcription factor: ZFPM1 (zinc finger protein, FOG family member 1)
